poor metabolism of thiopurines 2
Danio rerio, Alliance of Genome Resources disease annotations

A poor metabolism of thiopurines that has material basis in variation in the NUDT15 gene on chromosome 13q14.

Identifier: DOID:0060996
Synonyms: NUDT15-RELATED CONDITION; THPM2
Parent terms: is a autosomal dominant disease; is a poor metabolism of thiopurines
Evidence codes: IEA electronic annotation

Associated genes (1):
- nudt15 (nudix (nucleoside diphosphate linked moiety X)-type motif 15): implicated via orthology, IEA based on NUDT15 (Hsa)
